GO term: succinate-CoA ligase (ADP-forming) activity
Species: Danio rerio
Database: Gene Ontology annotations
Description: Catalysis of the reaction: ATP + succinate + CoA = ADP + succinyl-CoA + phosphate.
Identifier: GO:0004775
Parent terms: is a succinate-CoA ligase activity
Aspect: molecular function
Evidence codes: IEA electronic annotation

Genes annotated directly (1):
- suclg2 (succinate-CoA ligase GDP-forming subunit beta): enables, IEA
